Organism: Homo sapiens
Source: Enrichr library DisGeNET
Set type: genes associated with a disease
Resource: https://www.disgenet.org

Genes (11):
SOSTDC1, GLB1, IL10, GSTA1, IL13, CALR, IL5, FCGR2A, IL2, RNASE13, HPGDS

Gene list: Onchocerciasis
